positive regulation of dense core granule exocytosis
Rattus norvegicus, Gene Ontology annotations

Any process that activates or increases the frequency, rate or extent of dense core granule exocytosis.

Identifier: GO:1905415
Synonyms: positive regulation of dense core vesicle exocytosis; up regulation of dense core granule exocytosis; up regulation of dense core vesicle exocytosis; up-regulation of dense core granule exocytosis; up-regulation of dense core vesicle exocytosis; upregulation of dense core granule exocytosis
Parent terms: is a positive regulation of calcium ion-dependent exocytosis; is a regulation of dense core granule exocytosis
Regulates: positively regulates dense core granule exocytosis
Aspect: biological process
Evidence codes: IEA electronic annotation; ISO sequence orthology

Genes annotated directly (1):
- Syt4 (synaptotagmin 4): involved in, IEA; ISO
